Organism: Homo sapiens
Source: ChEA3 tissue library, heart
Content: genes co-expressed with the factor in samples of this tissue

Co-expressed genes (300):
MLLT1, SCAF1, ZNF512B, PIK3R2, TBC1D10B, PTPN23, AP2A2, RARA, INTS1, MGRN1, PCNX3, NCKAP5L, FAAP100, GAK, SCRIB, INPPL1, KMT2B, RUSF1, LRP5, TRAF7, GNB2, TYK2, TTYH3, AP2A1, BCAR1,
BRF1, ADGRA2, SBF1, ERF, PACS2, LZTR1, PCED1A, LMF2, CRTC1, MED15, TEAD3, AGAP3, AGPAT1, PLXNB2, PHRF1, AGRN, NDOR1, RAI1, ARHGAP23, MYO9B, SLC12A9, ATP13A1, TMEM94, STARD3, PGLS,
NISCH, ANAPC2, PPP6R1, BAP1, PRRC2A, DDX49, ZNF777, REXO1, SEC24C, SUPT5H, CTDSP2, ATG2A, IP6K1, SIN3B, SZRD1, ABCD1, CSNK1D, CLCN7, LDB1, RAVER1, PACS1, PGAP6, CANT1, HDAC10, INF2,
PPP1R37, ATXN7L3, ZC3H3, TAB1, GIPC1, HPS1, ANKRD13B, STRN4, GIT1, SSBP4, PRR12, SLC38A10, LRCH4, ARHGDIA, TBC1D9B, TRMT2A, TBC1D13, PALM, LLGL1, RAB40C, PLXNA1, ARHGEF17, HMGXB3, MEGF8, AHDC1,
CHMP1A, PTDSS2, EXOC7, XAB2, TRPC4AP, MAP2K2, SKI, RBCK1, TADA3, SPPL2B, TRIR, RNF31, SYDE1, SEPTIN9, MBD1, ANO8, PAK4, CTBP1, CDC25B, RIC8A, SLC66A1, PIP5K1C, ABCA2, POLL, SLC4A2,
SDF4, RAB11FIP3, MGAT4B, INPP5E, ZNF598, SDC3, MARK4, APH1A, CUL7, TNPO2, WDR6, SGSH, DEAF1, PIGQ, VPS26B, USP20, GRINA, CABIN1, MLST8, SLC25A6, C1orf159, CD276, CHD3, SEC16A, ARHGEF1,
PTTG1IP, B4GALT3, RFNG, VARS2, AKAP17A, FKBP8, INTS15, ADAMTS13, MIB2, IRF2BP1, MAPK8IP3, SNAPC4, GPS1, MAPK7, ZDHHC8, TATDN2, CBX6, TUBGCP2, LRRC14, SCAMP4, VPS16, SMG6, PLXND1, CCAR2, ABL1,
KLHL22, IGHMBP2, BAG6, UBTF, DDR1, ZFPM1, DHX30, SF3A2, EVI5L, TOP3B, HDAC7, MUS81, TMEM115, SUFU, NECTIN2, SSH3, NRSN2, PI4KA, PUF60, CLSTN3, MARVELD1, PRR14, CCDC71, ZNF517, SH2B1,
LRRC41, ACTR1A, CTDSP1, GTF2H4, PMM1, MUM1, RPL29, MAP1S, SGSM3, TNK2, DBN1, EFEMP2, NADK, POLDIP3, MED24, FGD1, RELA, PGAP3, RFXANK, VARS1, TPD52L2, RABL6, ZFPL1, LRWD1, ZNF319,
B3GAT3, TM9SF4, GLIS2, LRFN3, RETREG2, MED25, PIGS, MVB12A, ATN1, ABHD12, ZNF446, TMEM240, ZCCHC24, SETD1A, PTOV1, SMPD4, SOX12, MAN2B1, PFKL, XPNPEP1, DLG4, ARHGAP39, FOXP4, AKT1S1, AP5Z1,
INKA1, KATNB1, LRFN4, TMEM184B, PLCD1, GALNS, PRR5, IFT140, TBC1D16, PPP6R2, PRPF19, PTPRU, RING1, PNKP, RBM42, BSDC1, IDUA, NPHP4, EMILIN1, KIFC2, FAM32A, SLC75A1, UBA1, MBD6, BICRA,
ABCC10, ADAT3, STX5, ATG4B, EHD1, HMG20B, SREBF1, TELO2, DDOST, GIGYF1, PAF1, PIAS3, ZBTB48, ANKRD54, LAMA5, TAF6L, ZNF467, NFKBIL1, ARF5, SIRT6, STAT6, CHERP, COPE, B4GALT2, ENTREP3

Transcription factor: CIC (capicua transcriptional repressor)
